Organism: Homo sapiens
Source: Harmonizome dataset GeneSigDB Published Gene Signatures
Set type: PubMedID
Association: gene-PubMedID associations by PubMedID of publication reporting gene signature
Measurement: association by data aggregation

Genes (36):
- SCG5 (secretogranin V)
- MT2A (metallothionein 2A)
- DHRS12 (dehydrogenase/reductase 12)
- PFN2 (profilin 2)
- PMAIP1 (phorbol-12-myristate-13-acetate-induced protein 1)
- ZNF582 (zinc finger protein 582)
- MRPL9 (mitochondrial ribosomal protein L9)
- CANT1 (calcium activated nucleotidase 1)
- MAP7D3 (MAP7 domain containing 3)
- ZNF667 (zinc finger protein 667)
- MCTS1 (MCTS1 re-initiation and release factor)
- SAP30BP (SAP30 binding protein)
- BTBD3 (BTB domain containing 3)
- TNPO3 (transportin 3)
- TLR2 (toll like receptor 2)
- DNM3 (dynamin 3)
- VPREB3 (V-set pre-B cell surrogate light chain 3)
- RECQL5 (RecQ like helicase 5)
- CDK8 (cyclin dependent kinase 8)
- CYP26C1 (cytochrome P450 family 26 subfamily C member 1)
- OAZ3 (ornithine decarboxylase antizyme 3)
- NRP2 (neuropilin 2)
- PIGZ (phosphatidylinositol glycan anchor biosynthesis class Z (Gwada blood group))
- PIAS2 (protein inhibitor of activated STAT 2)
- CCDC34 (coiled-coil domain containing 34)
- PDZD2 (PDZ domain containing 2)
- IPO8 (importin 8)
- TACR3 (tachykinin receptor 3)
- ZBTB14 (zinc finger and BTB domain containing 14)
- ADGRG6 (adhesion G protein-coupled receptor G6)
- KRT81 (keratin 81)
- CRHBP (corticotropin releasing hormone binding protein)
- ZNF560 (zinc finger protein 560)
- SPNS2 (SPNS lysolipid transporter 2, sphingosine-1-phosphate)
- ABLIM1 (actin binding LIM protein 1)
- GTF2A1 (general transcription factor IIA subunit 1)

Set: 20060365-SuppTable4
Study: PMID:20060365
Link: http://genesigdb.org/genesigdb/signaturedetail.jsp?signatureId=20060365-SuppTable4
